# ZFX 18555785 Chip-Seq ESCs Mouse

Organism: Mus musculus
Source: Enrichr library ChEA 2022
Set type: target genes near binding peaks of a transcription factor in ChIP experiments
Resource: https://maayanlab.cloud/chea3/

Genes (1485):
Prg4 Cacna1e Cd34 Elp4 Ccdc34 Hdlbp Uchl5 Zfyve19 Pla2g4e Sned1 Il18rap Tnn Bend6 Il15ra Prdx6 Fmod Slc35h1 Pou2f1 Cpxm1 Hsfy2 Tmem131 Rgs4 Usf1 Neu2 Akt3
Dnajc19 Spag16 Mef2d Ifi211 Chrnd Neurl3 Lhx2 Cyb5r1 Kctd3 Tcfl5 Atp11b Efhd1 Ddx31 Pygb F13b Tshz2 Rnpep Vim Vps39 Rbck1 Commd9 Pgap1 Il1rl1 Creg2 Pfdn2
Pla2g4a Lhx4 Nme7 Arl6ip4 Vapb Ccdc141 Bcs1l Adora1 Adcy10 Scn7a Map4k4 Serpinc1 Src Serpinb11 Pik3c2b Spint1 Rapsn Degs1 Dennd1b Pip4k2a Nhej1 Lyg1 Spag17 Pdyn Fam20b
Nup214 Mael Trpc4ap Rab22a Lrrc66 Wdfy1 Rbm38 Commd7 Gsta3 Ell3 Abcd3 Plekhf2 Des Pde6d Plxna2 Ncoa5 Stradb Nr1i3 Hsd17b7 Mmp24 Plcg1 Tfb2m Dusp2 Slc32a1 Ccdc121
Prrx1 Jph2 Sulf2 Rab3gap2 Smg7 Dennd1a Selp Cnih3 Mpz Phyh Rab17 Zap70 Tstd1 Ptprt Plekha6 Cfh Golga1 Exd1 Dbi Marco Lypla1 Nucks1 Gpr107 Psen2 Apip
Chit1 Fnbp1l Slc30a7 Ebf4 Tnni1 Dnajc24 Bfsp1 Pcp4l1 Mark1 Rev1 Fcrl6 Agxt Arhgap24 Ctse Lrp4 Ankrd23 R3hdm1 Mc3r Tmcc2 Tpx2 Mrps9 Slc16a1 Dapl1 Cenpf Adrm1
Igfbp5 Elovl6 Nudt5 Pcsk2 Aff3 Stat1 Fn1 Commd3 Ngef Fahd2a Pla2g4b Tspan18 Sec16a Fam163a Agfg1 Rab3gap1 Lpgat1 Dab2ip Man1a2 Fam178b Vash2 Golt1a Snrpe Sema4c F11r
Astn1 Mertk Mafb Klhdc9 Gpr37l1 Serpinb13 Ttn Gbx2 Pard3b Lbp Aurka Cdk14 Itpka Kiss1 Sp5 Lmx1b Nup160 Reln Grem1 Aqr Cd84 Tmem87b Arl4c Pnkd Tcp11l1
Kcnt2 Stat4 Mfsd6 Tgfbrap1 Slc5a12 Vangl2 Cr1l Hck Prdm14 Slco5a1 Nat10 Slc12a1 Dr1 Scly Ddx18 Rxrg Zbtb41 Phlpp1 Mgat4a Cep170 Fbxo28 Fmo3 Polr3k Itln1 Cryba2
Gss Slco4a1 Acadl Il21 Nphp1 Dut Nmi Cd244a Spp2 Slamf7 Tmem169 Vcam1 Ercc5 Pkp1 Rab14 Khdrbs2 Pikfyve Twist2 Arpc5 Nuak2 Dcaf8 Sertad4 Bhlhe23 Nsl1 Plcd4
Elf3 Lrrc52 Ctla4 Dpp4 Itpa Cntn2 Kmo Apbb1ip Vil1 Slc4a11 Fmn1 Tmem9 Ush2a Eya1 Rspo4 Fcamr Sele Espnl Nif3l1 Mybphl Il24 Ltk Cnih4 Cr2 Zc3h8
Psmd1 Dnajb2 Ryr3 Wdr38 Kcnj13 Prnp Satb2 Nr5a2 Vps16 Fbxo36 Erbb4 Gpr35 Trim2 Hlx Wdr12 Gorasp2 Rgs7 Dusp12 Pcmtd1 Sgpp2 Klhdc8a Phf20 Mylk2 Slc2a10 Trpm7
Timm17a Kcnip3 Dyrk3 Crb2 Ankmy1 Ralgapa2 Arhgap30 Bmf Ubxn4 Fzd5 Adam23 Tmco4 Tnfsf10 Tmeff2 Rrp15 Actc1 Secisbp2l Fastkd2 Cbln4 Bcas1 Mga Lpcat4 Ankar Bok Prkci
Rnf149 Hibch Cops8 Cps1 Ahcy Raver2 Ggta1 Rapgef4 Dst Ptgis Ikzf2 Ephx1 Rnf2 Gpcpd1 Ganc Cdk5rap1 Ccnt2 Sft2d2 Glul Xrn2 Cfhr1 Prnd Txndc9 Atg16l1 Mr1
Rims4 Slc24a5 Tnr Usp21 Edn3 Itpkb Fubp3 Tbc1d20 Tlk1 Ly96 Ier5 En1 Icos Lypd6 Spg11 Pecr Fign Ncs1 Slc20a1 Cops7b Spata3 Ncf2 Ovol2 Vsx1 Tmem87a
Pappa2 Plekhb2 Acvr2a Pbx3 Vps4b Eif2d Ptpra Slc25a12 Fbxo3 Slc45a3 Fermt1 Capn2 Mmadhc Pdc Col9a1 Glb1l Stau1 Cab39 Gpr39 Stam Msh4 Madd Ghrh Kif16b Nrarp
Pfkfb3 Caprin1 Pigm Prmt6 Pld5 Id1 Pask Acbd6 Polr1b Plekhm3 Kcnq2 Chmp4b Rd3 Actr3 Ptp4a1 Sulf1 Atp9a Nfasc Sell Sstr4 Cacybp Vwc2l Rnd3 Kcnb1 Chrng
Pms1 Bdnf Acad9 Rin2 Csrnp3 Scyl3 Ptma Dars2 Cd247 Ckap2l Fam174a Pla2r1 Tanc1 Fam78b Parp1 Smarcal1 Gls Nos1ap Fmo4 Rxra Gtsf1l Tiprl Ildr2 Sox18 Cytip
Ugt1a9 Mgst3 Cpa6 Cdk5r2 Traf2 Arl8a Sumo1 Stx6 Plcb4 Nr4a2 Ramp1 Ndufs1 Ppp1r12b Eng Stk35 Slc24a3 Pigc Dnajc5b Dnajc1 Dusp10 Inpp1 Rag2 Fcer1a Rnf152 Sctr
Lrp2 Mettl13 Pdrg1 Esrrg Cachd1 Rprd1b Mapkap1 Emilin3 Smap1 Acoxl Tgif2 Cpa3 Etnk2 Cdc42bpa Nvl Casq2 Pth2r Rapgef1 Ube2w Lyg2 Hipk3 Pax6 Tmem183a Hnrnpu Il1r2
Rag1 Bzw1 Fmo1 Tsga10 Lamb3 Col5a2 Tgm5 Gtf3c4 Wdr5 Qsox2 Nav1 Atp1a1 Jag1 Shisa4 Serpinb2 Ehmt1 Camk1d Adnp Mcm6 Traf3ip3 Eid1 Grem2 Zhx3 Immp1l Cttnbp2nl
Acbd3 Nppc St18 Cdh26 Rgs13 Eif5b Cox5b Cdh7 Adamts13 Idh1 Rgs20 Lrsam1 Tns1 Ncstn Cenpl Itga4 Thbs1 Tmem182 Capn3 Rpl37a Otos Slc19a2 Dock10 Npas2 Prlh
Bcl2l1 Slc35f5 Pak6 Capn8 Phf3 Bmp7 Msrb2 Pkhd1 Ppp1r15b Usp6nl Uck2 Asnsd1 B3galt1 Dpp10 Itga8 Trpm8 Col3a1 Fbxw7 Klhl20 Zbp1 Insig2 Myo3b Serpinb7 Xrcc5 Optn
Camk1g Insm1 Cnst G0s2 Smox Baz2b Egfl7 Osgepl1 Kcnh1 Ccnyl1 Opn3 Nek2 Chac1 Med27 B4galt5 Zc3h11a Syt13 Irs1 Cdk18 Sirpa Gnas Prr5l Mllt10 Kcna4 Garnl3
Serpini2 Gdap1 Nkx2-4 Pmepa1 Nmt2 Nek7 Gpr45 Ctnnbl1 Gigyf2 Tnfrsf11a Rpe Cadm3 Kcng1 Nfatc2 Gmppa Mageb3 Slamf1 Ptpn14 Ptf1a Serpine2 Arhgap21 Patl2 Ankrd39 Suv39h2 Igsf8
Fnbp1 Ints7 Spata17 Ddit4l Stk17b Il1r1 Mogat1 Dhrs3 Scrt2 Gjd2 Inpp5d Aim2 Yod1 Psmb7 Pi15 Igsf10 Cflar Notch1 Prpf40a Sema6d Cops2 Wdsub1 Csnk2a1 Fmo2 Rhov
Ada Rabif Plcl1 Lmx1a Rasgrp1 Atf2 Ppfia4 Stk36 Rnf114 Zfand2b Pkia Col4a4 B3gat2 Lyplal1 Sgk3 Terf1 Imp4 Ttll4 Tmem185b Kdsr Slc26a9 Flrt3 Itch Ivd St8sia4
Ndufb3 Mixl1 Lgsn Nphs2 Hs6st1 Gpsm2 Mreg Ino80d Tpr Slc44a3 Duox1 Chst14 Cdh19 Lrrc57 Gle1 Nck2 Haus2 Gpbar1 Xkr9 Bcl2l11 Fev Pbx1 Qtman Enkur Eif2ak4
Rgl1 Setx Gli2 Rgs18 Ufc1 Snrpb2 Ptpn4 Metap1 Ankzf1 Rnasel Eef1b2 Fzd7 Tmem81 Itih2 Fcrla C1ql2 Nbeal1 Chgb Hspe1 Sardh Slc23a2 Kcnd3 Slc30a4 Sdhc Pdss1
Dedd Tmco1 Cst7 Aox1 St8sia6 Ptprc Ipo9 Fbn1 Sack1d Psmf1 Resp18 Ppp2r5a B4galt3 Wdr76 Tnfsf18 Prim2 Crb1 Tbc1d8 Fibin Foxa2 Dmap1 Nhlh2 Wnt6 Vav2 Tbr1
Zbtb46 Pdcd1 Trim44 Cd46 Gata5 Mars2 Tnfsf4 Snap23 Slc30a10 Rgs1 Abhd12 Lrp1b Tmem201 Prox1 Dlx1 Ano3 Slc67a2 Ralgps2 Gpd2 Mff Gzf1 Kcnj9 Cul3 Dynlrb1 Xcl1
Lamc1 Pm20d1 Igfbp2 Dcaf6 Bmp2 Vcpip1 Unc80 Rbpjl Dbh Pax3 Kcnj10 Tmem37 Btbd3 Adhfe1 Tomm34 Gpatch2 Rp1 Zbtb37 Mrpl44 Cobll1 Maml3 Chchd5 Sdcbp2 Tgm3 Mal
Wdr75 Mapkapk2 Rb1cc1 Copa Prelp Pax8 Cacnb2 Gatm Abtb2 Klf7 Tgfb2 Pigt Strbp Ift54 Grb14 Ndufs2 Nckap5 Dis3l2 Pkp4 Pkig Mbd5 Cd55 Lefty2 Slc1a2 Acmsd
Kif1a Chi3l1 Ndufa8 Apcs Rassf5 Agap1 Ddr2 Mastl Cyp24a1 Mapre1 Tram2 Rassf2 Acss1 Dnpep Ism1 Ubac1 Srp9 Usp50 Lrrn2 Nms Dmbx1 Wdr64 Slc12a6 Plxdc2 Snph
Kin Camsap1 Chd6 Fam72a Sla2 Kcnh7 Nhlh1 Mrpl15 Pex19 Mall Arhgef4 Aspm Fmnl2 Rap1gds1 Bpnt1 Lancl1 Col19a1 Cspp1 Sdccag8 Usp20 Angptl1 Asxl1 Rgs16 Cacna1s Adamts4
Cd93 Dytn Soat1 Vamp4 Uhmk1 Cxcr1 Scn9a Rgs5 Nop56 Asb1 Rcor3 Slc39a10 Avpr1b Cubn Blzf1 Itgav Pomt1 Rabgap1l Esf1 C1ql3 Ier5l Slc27a2 Mitd1 Prpf18 Cd302
Ptges2 Ralgapb Cep350 Clasp1 Ogfrl1 Farp2 Prdm12 Lad1 Ube2t Fcgr2b Sp100 Usp8 Zc3h6 Tor3a Syt2 Csrp1 Mpped2 Rgs8 Lrrfip1 Slc19a3 Ift70b Myoz2 Bard1 Ctdsp1 Gpr25
Spats2l Crispld1 Cdc123 Uggt1 Jph1 Gorab Pign Pter Cstf3 Prokr2 Dsel Dner Kcnk2 Galk2 Exo1 Tmc2 Synpo2 Col4a3 Zbed6 Hhat Teddm1a Ccl20 Pycr2 Msc Hsd11b1
Hspd1 Ehf Ppox Ngf Meis2 Cwc22 Serpinb10 Armc3 Mdh1b Fam78a Cep250 Nnat Tgm6 Tdrd5 Chpf Trdmt1 Ddx59 Apoa2 Pnpla7 Boll Lct Cnga3 Chml Nup188 Lime1
Il17a Muc15 Dhx9 Rsu1 Frmd5 Abl2 Il10 Stau2 Pam Top1 Lactb2 Nxt1 Itih5 Gpa33 Spred1 Scg2 Adra1d Arhgap29 Ola1 Itga6 Npepl1 Hdc Arhgap11a Syt14 Cnnm4
Fcer1g Mpzl1 Mlph Sdc4 Pde1a Slamf6 Cdh4 Tnp1 Fcrlb Tsc1 Tcea1 Creg1 Rhbdd1 Ccdc150 Tmem163 Cdh20 Creb1 Vma22 Slc23a3 Slc40a1 Neu4 Kcns1 Qsox1 Prex1 Batf3
Bcl2 Trpa1 Aamp Kdm5b Dtwd1 Tsen15 Sphkap Casp8 Ptprn Rpl7 Mrps5 Ntng2 Fshb Hes6 Fam110a Slc25a25 Nacc2 Dnm3 Ino80 Atp6v1h Lbr Atp8b4 Tm4sf20 Nenf Fam135a
Cdk15 Cd44 Crygb Ube2f Pax1 Slc41a1 Bub1b B3galt2 Sag Rbl1 Wt1 Cse1l Hmcn1 Otor Stard7 Ptgfrn Bmpr2 Pamr1 Shf Il1rl2 Atic Sptlc3 Elk4 Edem3 Mrps14
Itm2c Ivns1abp Ncoa6 Drc8 Nuf2 Abi2 Sox17 Nusap1 Clk1 Ncoa3 Lmod1 Rbms1 Sec24b Banf2 Entpd6 Mybph Raph1 Chst1 Ifi209 Pard6b Sycp2 Cd28 Tsn Gtf3c3 Pigk
Htr2b Thsd7b Atp1a2 Rbm18 Lgr4 Ube2v1 Ptpn7 Eif3m Prkag3 Dnajc17 Exosc2 Tatdn3 Paqr8 Steap3 Trim33 Phlda3 Klhl12 Tmem132c Dpt Gpr52 Prex2 Ggt7 Abca12 Pigr Siglec1
Scand1 Il18r1 Trip12 Gpr55 Inpp4a Lamc2 Ldlrad3 Chia1 Vstm2l Stk25 Aven Tasp1 Ap1s3 Sox13 Rdh10 Armc9 Mgat5 Bend7 Gpc1 Lrrc4c Sec23b Ttll9 Chst10 Rpn2 Il19
Ahctf1 Ttbk2 Vtcn1 Ctcfl Dnmt3b Kcne4 Casp6 Ubr1 Lmo2 Rbm44 Cdca7 Pdhx Serpinb12 Lgr6 Fam117b Lemd1 Tox2 Snap25 Efhc1 Sel1l2 Fjx1 Adra2b Nmur1 Kif21b Per2
Cops5 Nsun6 Zcchc2 Nmnat2 Atp6v1g3 Ndrg3 Frmd4a Myo1b Tcf15 Vsig8 Epha4 Farsb Plcb1 Traf6 Ehd4 Gpr176 Cxcr2 Zmynd8 Cyp20a1 Bahd1 Dlgap4 Pid1 Sp3 Hjurp Lhx9
Atf3 Rad51 Coq10b Cbfa2t2 Ctdspl2 Mybl1 Tmem70 Cdh22 Ugt1a5 Oip5 Npl Snai1 Capn10 Lman2l Fam171a1 Eeig1 Tpd52 Blvra Hdac4 Crygd Cfc1 Gapvd1 Slc4a3 Ralgps1 Nr5a1
Ift52 Ugt1a10 Sppl3 Fbln7 Tgm2 Rps6kc1 Stx16 Atp1b1 Myog Ppip5k1 Nrp2 Zdbf2 Angpt4 Mapkbp1 Sec16b Cdan1 Ankrd45 Lin7c Rtf1 Mgst2 Trpc4 Bag2 Tmbim1 Kcnq5 Dusp23
Kif26b Acot11 Olfml2a Xkr8 Lax1 Mpp4 Pdcl3 Gabpb1 Ciao1 Cdc73 Ptpn18 Sall4 Qser1 Xkr4 Olfm1 Usp40 Alpi Ly75 Tmem212 Myoc Arpc2 Carf Cat Asb18 Kctd18
Speg Pfdn4 Btg2 Smyd2 Slamf9 Rrbp1 Zranb3 Il20 Rnpc3 Dtd1 Ccdc93 Hao1 Prom2 Gng10 Fmn2 Wdr26 Il2ra Upp2 Rrs1 Fsip1 F5 Mrpl30 Kifap3 Rcn1 Ankrd44
Arl5b Kif14 Serpinb8 Jmjd7 Fgf7 Atp2b4 Ntsr1 Tgm7 Rnf24 Adipor1 Bcar3 Cxcr4 Fam98b Igsf9 Nfkb1 Ttc21b Arfgef1 Smyd3 Gfra4 Ly9 Fhl2 Il1a Rasal2 Elf5 Raly
Unc50 Xpr1 Nek6 Pde5a Tnnt2 Samhd1 Aknad1 Rbbp5 Slc30a1 Gins1 Il17f Slc9a2 Tshb Pld1 Atg4b Optc Ncoa2 Ttl Ptgs2 Tada1 Plch1 Gpr161 Crp Fam124b Eif4e2
Uap1 Prdm11 Myl9 Rps6ka1 Atp1a4 Wnt10a Casq1 Slco4c1 Ica1l Mrps26 Eif2s2 Calcrl Rims1 Susd4 Blcap Ass1 Tubgcp4 Otud1 Tmem67 Lefty1 Lmbrd1 Als2 Lonrf2 Thap4 Ikbke
Nab1 Fam168b Obsl1 Irf6 Sf3b1 Mstn Mdm4 Dtl Tbx19 Scg5 Traf5 B3gnt7 Tmem177 Ano7 Tmem14a Cnnm3 Sntg1 Arid5a Nit1 Dgkd Ttll11 Aldh9a1 Fabp2 Ralb Anapc1
Ihh Kcnb2 Prkcq Gulp1 Trak2 Actr1b Atrn Serpinb5 Myl1 Rbm43 Brd3 Srp14 Olfml2b Cyp27a1 Mrpl37 Wnt4 Lypd1 Glrx2 Yme1l1 Cep152 Barhl1 Bbox1 Tpp2 Rcsd1 Pfkfb2
Wipf1 Tmx4 Enah Zfp64 Tor1aip2 Cox4i2 Il1b Angel2 Tmem63a Rbm17 Myh7b Ccdc32 Uxs1 Rab23 Gpat2 Atf6 Apobec4 Ndufa10 Slc9a4 Gad2 Lin9 Sord Dstyk Ecel1 Rc3h1
Cd48 Pogk Lypd6b Neb Acvr1 Depdc7 Cox6a1 Srgap2 Napb Oprk1 Eya2 Npbwr1 Ncaph Gin1 Sccpdh Lhx3 Nfe2l2 Hecw2 Mcm3 Rgs2 Tram1 Dstn Adam33 Gpr155 Dok5
Eif3j1 Sfmbt2 Arfgef2 Sh3bp4 Ptpn1 Tagln2 Rpl31 Inhbb Rfx8 Tyro3

Study: PMID:18555785
